GO term: spermine oxidase activity
Species: Canis lupus familiaris
Database: Gene Ontology annotations
Description: Catalysis of the reaction: H2O + O2 + spermine = 3-aminopropanal + H2O2 + spermidine. Weak activity with N(1)-acetylspermine. The Arabidopsis thaliana enzyme converts norspermine to norspermidine.
Identifier: GO:0052901
Parent terms: is a polyamine oxidase activity
Aspect: molecular function
Evidence codes: IEA electronic annotation

Genes annotated directly (1):
- SMOX (spermine oxidase): enables, IEA
